Organism: Homo sapiens
Source: DisGeNET, all sources
Class: Mental or Behavioral Dysfunction

Score 0.3 or more (1):
TRPV4

Score 0.1 to 0.3 (55):
- PSEN1 (presenilin 1)
- PSEN2 (presenilin 2)
- APP (amyloid beta precursor protein)
- ATP1A2 (ATPase Na+/K+ transporting subunit alpha 2)
- ADAMTS13 (ADAM metallopeptidase with thrombospondin type 1 motif 13)
- FAS (Fas cell surface death receptor)
- C4A (complement C4A (Chido/Rodgers blood group))
- CACNA1A (calcium voltage-gated channel subunit alpha1 A)
- CHRNA2 (cholinergic receptor nicotinic alpha 2 subunit)
- CCR1 (C-C motif chemokine receptor 1)
- CPOX (coproporphyrinogen oxidase)
- ERCC2 (ERCC excision repair 2, TFIIH core complex helicase subunit)
- ERCC3 (ERCC excision repair 3, TFIIH core complex helicase subunit)
- ERCC4 (ERCC excision repair 4, endonuclease catalytic subunit)
- ERCC5 (ERCC excision repair 5, endonuclease)
- GNAS (GNAS complex locus)
- HADH (hydroxyacyl-CoA dehydrogenase)
- HLA-B (major histocompatibility complex, class I, B)
- HLA-DQB1 (major histocompatibility complex, class II, DQ beta 1)
- IL10 (interleukin 10)
- IL12A (interleukin 12A)
- MEFV (MEFV innate immunity regulator, pyrin)
- NOTCH3 (notch receptor 3)
- PPOX (protoporphyrinogen oxidase)
- PRNP (prion protein (Kanno blood group))
- SLC2A1 (solute carrier family 2 member 1)
- SLC22A5 (solute carrier family 22 member 5)
- SORL1 (sortilin related receptor 1)
- STAT4 (signal transducer and activator of transcription 4)
- TBP (TATA-box binding protein)
- TLR3 (toll like receptor 3)
- TLR4 (toll like receptor 4)
- EPM2A (EPM2A glucan phosphatase, laforin)
- CUBN (cubilin)
- KLRC4 (killer cell lectin like receptor C4)
- CDK13 (cyclin dependent kinase 13)
- SLC25A13 (solute carrier family 25 member 13)
- SLC25A15 (solute carrier family 25 member 15)
- ABCA7 (ATP binding cassette subfamily A member 7)
- TOMM40 (translocase of outer mitochondrial membrane 40)
- POLR3A (RNA polymerase III subunit A)
- ATP13A2 (ATPase cation transporting 13A2)
- TBK1 (TANK binding kinase 1)
- ERAP1 (endoplasmic reticulum aminopeptidase 1)
- TREM2 (triggering receptor expressed on myeloid cells 2)
- PRDM8 (PR/SET domain 8)
- CPA6 (carboxypeptidase A6)
- SPG11 (SPG11 vesicle trafficking associated, spatacsin)
- SLC19A3 (solute carrier family 19 member 3)
- AMN (amnion associated transmembrane protein)
- IL23R (interleukin 23 receptor)
- NAGS (N-acetylglutamate synthase)
- UBAC2 (UBA domain containing 2)
- NHLRC1 (NHL repeat containing E3 ubiquitin protein ligase 1)
- IL12A-AS1 (IL12A antisense RNA 1)

Score below 0.1, mostly text-mined (19):
ACTB ALK APOH BRCA2 CALM1 CALM2 CALM3 KRIT1 TNFRSF8 CRP CSF2 LAMC2 NUCB2 PGF PRKD1 TP53BP1 USP7 NBEAL1 CAMKMT

Disease: Confusion
UMLS: C0009676
